# adenylate cyclase binding

Organism: Rattus norvegicus
Source: Gene Ontology annotations
Aspect: molecular function
Evidence codes: IBA biological aspect of ancestor; IDA direct assay; IEA electronic annotation; IPI physical interaction; ISO sequence orthology

Binding to an adenylate cyclase.

Genes annotated directly (11):
- Adcy2 (adenylate cyclase 2): enables, IDA PMID:18164588; IEA; ISO
- Raf1 (Raf-1 proto-oncogene, serine/threonine kinase): enables, IPI with Adcy6 PMID:15385642
- Adrb2 (adrenoceptor beta 2): enables, ISO
- Chrna7 (cholinergic receptor nicotinic alpha 7 subunit): enables, IPI with Adcy6 PMID:12748066
- Gria1 (glutamate ionotropic receptor AMPA type subunit 1): enables, IDA PMID:19942860
- Cap2 (cyclase associated actin cytoskeleton regulatory protein 2): enables, IBA
- Cap1 (cyclase associated actin cytoskeleton regulatory protein 1): enables, IBA
- Adcy5 (adenylate cyclase 5): enables, ISO
- Akap6 (A-kinase anchoring protein 6): enables, IDA PMID:19574217
- Adcyap1r1 (ADCYAP receptor type I): enables, IDA PMID:17680996
- Akap5 (A-kinase anchoring protein 5): enables, IDA PMID:20410303; IEA; IBA; ISO

Genes annotated directly: enables, IEA; ISO (4):
- Calm2 (calmodulin 2)
- Calm3 (calmodulin 3)
- Akap12 (A-kinase anchoring protein 12)
- Calm1 (calmodulin 1)

Identifier: GO:0008179
Synonyms: adenylyl cyclase binding
Parent terms: is a enzyme binding
